Gene set: BONE MINERAL DENSITY (PAEDIATRIC, LOWER LIMB)
Species: Homo sapiens
Database: Enrichr library GWAS Catalog 2025
Set type: genes mapped to variants associated with a trait
Resource: https://www.ebi.ac.uk/gwas

Genes (9):
FUBP3, GALNT3, FAM3C, WNT4, RIN3, WNT16, KLHL42, CPED1, PTHLH
